Set: H3K4me2_H1 (part 2 of 3)
Species: Homo sapiens
Database: Harmonizome dataset Roadmap Epigenomics Histone Modification Site Profiles
Set type: histone modification site profile
Association: gene-histone modification site profile associations by modification of histone near gene in cell or tissue
Measurement: histone DNA-binding by ChIP-seq

Genes, continued:
CYBA, GALNT11, GLRB, ZNF398, TXNRD3, ZBTB47, ADGRG6, MSRA, BBS10, MARCHF2, PPP4C, SLC26A2, MIR4513, ARIH2, CRYBG1, COL7A1, PMPCA, GHR, PCDHGB6, RNF31, INIP, LIMA1, CDC27, COX11, SCAMP4,
TINF2, SLC36A4, ACSS3, BRD3OS, GH1, JMJD4, USP51, COL26A1, MAD2L1, DHX32, CDK20, GNB1L, TLCD3A, ABAT, HMGN2, SELENOI, GSDME, TWF1, CCDC69, ME1, RABL2A, HSD3B7, MICAL3, GOLT1B, CEP76,
H2BC18, SNAR-G2, RASSF6, ZNF639, SLC12A8, IREB2, TYW5, TREX1, LOC100287015, CWF19L1, KCNJ2, DIRAS3, ATXN1L, TEX9, JRKL, DYNLT2, BRD9, MMP28, PDCD10, LOC100130987, PI4KA, LOC151484, TMEM59, HTR5A, TMEM150C,
ZNF808, MEF2A, CD8B, CFAP45, USF2, KDM5D, ABCB4, SLC13A4, CD300A, HEBP1, PDE1C, RNASEH1, RECQL4, CSPG4, RASSF10, ARHGAP31, DNAAF3, WDTC1, CHD5, RB1CC1, ELMOD3, HPCA, PLCXD3, KIFAP3, TRAPPC2L,
COPS2, MEGF8, SCYL1, LYRM4, RASGRP4, B3GALT5-AS1, CBLN3, SMG6, PROK2, GKAP1, MTG2, GLUD2, BBS1, TBC1D10A, SLC38A10, INTS4, LOC100289495, TAF1A, SLC52A2, ADI1, JMJD1C, TVP23B, GLYATL1, ERO1A, FLCN,
KANSL1L, C10orf53, TMUB2, ZNF304, ZNF252P, TICAM1, H1-10, FKBP10, FSD1, CC2D1A, H4C3, SPARCL1, MCCC2, CHAMP1, TMEM87A, EVI5, ADORA2A-AS1, TMEM141, MTERF3, RFX6, MINDY3, ERICH6, LEFTY1, AUP1, SMAD9,
KIAA0930, AIFM2, DLK1, C2orf72, EIF4E2, FAM229B, TBC1D16, AURKB, SLC17A7, SGMS2, JMJD7-PLA2G4B, COL22A1, BLVRB, RAMAC, KIF14, WDR90, SS18, SCFD2, BORA, SLC25A23, C3orf38, ZNF846, EGFEM1P, RPRD2, VIRMA,
KCP, SNORD61, GZF1, GON7, KATNB1, PSMD2, LENG9, ARRDC4, GPR12, DGKK, PGM5, FN3KRP, TRAPPC3, RAD18, ACADL, WDR19, GLP1R, ME3, HS3ST4, THSD1P1, PAK1IP1, OPTN, MRPL36, HPS6, CTNNBIP1,
MFN1, BAIAP2, PMS2P1, NPBWR1, GSG1L, IL5RA, F10, GALK2, PPDPF, DDHD2, B4GALNT3, PITPNB, ABHD2, DHPS, NEK5, GNAL, TSPAN2, KLHL5, EXTL2, SLC66A1, TUBGCP3, LRRC75A, DIRAS2, CIMAP3, MCM3AP,
MAMSTR, ZDHHC8BP, RNF181, CHGB, TTLL3, ATP2A1, SNTG2, NPHP4, PPM1F, CFAP206, SNX4, KLHDC7A, SDHD, SLC25A14, BCRP2, ATP2A3, CITED2, HLA-H, TM4SF18, SYCE2, GPRIN2, ZNF473, AKAP11, MIS12, PCP4,
SNORA10, XPNPEP1, ATAD2B, MB, MIR2277, CMTM8, SRPRA, LGI2, HENMT1, TRAF1, NCOA6, CCDC171, GLI4, CNPY1, AP3S2, ZNF780B, NDST2, PACS1, MOSPD2, HMCES, LINC00323, PAX1, MEOX2, ADAM5, KCNA7,
PLCG2, RALY, USP5, LATS1, TAF13, ADGRL4, LRRC75B, SNX32, HOXB5, RTF2, TTC28, CPLANE2, RAMP2, MEIOB, ZNF440, GCA, EPHB6, PPIF, RBFA, COQ8B, RIC8A, GTF2F2, TFAP4, HELQ, ZSCAN21,
RBBP4, TYK2, CD59, F5, PGM2L1, PEX3, PLD1, FAXC, ING4, CARMIL1, HERC2P2, MIR4707, ATP8B4, TXNL4B, YBX2, GINM1, KREMEN1, ZMYND11, PITX3, XRCC6, NR2C2, PPP1R16A, MPZL3, DNAJC10, STAMBPL1,
GATA6, RANBP10, DDX52, MRPL49, MRM3, CRISP2, PEX7, LMTK1, TESK1, SH3TC2, ANKRD34C, UFD1, SCD5, PPCS, SP110, IFNLR1, SUSD2, LRRK2, FAM131C, ZNF833P, SUFU, ZNF629, SLC18A2, FBXO39, GLOD4,
KICS2, RHD, CCDC163, MTIF3, LARP1, CEP43, TMEM38B, COX7A2L, TMLHE, CCNE1, FAAH, TMEM106A, MFSD6L, MAN1C1, TCAF2, CFAP44, CFAP161, FBXO17, RIMOC1, RPS6KA6, SHE, LOC728819, ZNF134, HADHA, ZNF41,
SELENON, FARP2, LRRC25, MZT1, FBXL6, CFAP276, KPNB1, MTNAP1, ZNF747, ATR, KDM6A, TMEM79, KIF24, EIF4E3, GIPC1, MIR31HG, MRPL47, NBAS, KCNJ8, EIF5B, NALCN, WNT3, LPAR5, ACO2, LZTFL1,
PXMP4, WHRN, ZNF740, SEMA6D, PACS2, ZBTB7C, NIF3L1, MARK2P9, CTNNBL1, CNKSR3, G6PD, LPGAT1, ITPKC, LINC02897, DYNLT2B, MCTS2, DOCK3, CFAP263, ZNF300, PHAF1, MIR4732, YAE1, RABEPK, SMIM45, PRDM10,
AP1G2, LOC283683, SHPRH, TOMM5, FUT2, CLGN, EFHC1, METTL17, IBA57, SPATA12, SHISA6, CNTNAP4, SCARF2, MTCP1, TMEM192, SLC19A1, B3GNT3, TEX26, STK16, USPL1, METTL1, RELB, CZIB, EREG, SLITRK6,
FZD4, DGAT2, CERCAM, SOWAHD, INTS14, RPIA, CAMK1, NAA15, MIR4634, HEATR5B, SNTA1, ZNF697, AGTPBP1, PCDH8, MIR3131, TENT4A, GJA3, ZNF707, MIR4787, LOC284648, ACADS, SNED1, QTMAN, SLC22A23, HTR1E,
WLS, SPG7, LRSAM1, PTK2, BTN2A1, TMEM267, HAS2, TSNARE1, ZNF670-ZNF695, NMNAT1, FAM219A, THADA, LRRC32, GPR101, NRG1, DNAJB4, SLC35A3, ACOT8, CCDC134, MIR372, PCOLCE2, SPC24, PHLDA2, DPYS, RBM42,
GCGR, ZNF426, C1QTNF4, DIMT1, ARHGAP22, GIPC2, KLHL35, GPR150, SUGP2, GARIN5A, MTMR6, ERG28, LMCD1, CYTH2, SPMIP4, MTHFSD, ADGB, TRIM14, MRI1, ZNF318, EHHADH, KRTAP3-1, NPC2, MTERF2, CATSPERE,
ARHGAP5, SNORD77, CDC26, TCTN2, SLC15A3, STXBP4, C8orf33, ZNF786, MIR128-2, GRAMD1C, FBXL13, PPARA, FBXL20, GYS1, KYAT1, TMEM176B, BCKDHA, SSC4D, BICRAL, ESYT1, HTRA1, RGS9BP, SLC52A1, NKAIN4, LSM1,
CAMLG, APBB2, PVR, CIMIP2C, COG6, ZC3H12C, NISCH, ISLR, JAK1, PHF2, PCGF2, NAT14, GAB3, YRDC, PRDM12, GABRD, SNX29, SELENOK, CIMIP2B, ISYNA1, FNIP2, KRABD3, GXYLT1, KIAA0586, PRRG4,
TMC4, CYP24A1, PCDH9, TBK1, BAALC, BEGAIN, GP1BB, ATP23, IL12A, C2CD4B, SLC2A10, DRC12, TSR3, ECD, AP1M2, MARK4, CACTIN-AS1, DISC1, RNLS, STK11IP, CCDC15, ROGDI, ZNF365, UCP1, PDE3A,
TMEM266, ERMAP, ZBTB1, RAB20, CLPTM1L, SLC46A2, CTCF, PRLHR, MACIR, TEDC2, SMCO4, RAP1GDS1, MLKL, DGKD, ASB7, TENT5D, PRCP, GJA5, MAPK8IP2, NDUFB5, SLC27A6, STMP1, PACSIN3, BMPR1B, DMAC2L,
MRPL2, RPUSD1, LPCAT4, ZNF354C, UTP3, RSBN1L, TINCR, ANKRD9, SRD5A1, METTL21A, KCNH7, SIRT2, SLC25A4, DYNLRB1, UTP15, SGO2, THNSL2, COL1A2, DIRC3, MEGF9, ATG13, ADGRA1, MTMR10, RAB11FIP4, SMTNL2,
ICAM3, MTNR1B, BTBD17, ZNF236, PIP5K1B, TXNDC17, USP18, GRIN2A, ZNF195, PMAIP1, PISD, CHST5, CNPY4, VCPKMT, NME1, WASHC3, TMEM215, UBR4, SMC5, ATP13A5, RPL26L1, HRAS, NOP16, SETDB1, RFWD3,
SERP2, POMK, SLC25A19, ARB2A, FUCA2, TMEM60, EEIG2, ZER1, FGL2, GTF3C6, ERH, CMSS1, ORC2, FAM114A1, EMC8, DCAF12L2, DNAH10, IFT172, ICAM2, ZMAT2, RASGEF1A, ZC3HC1, TMEM106B, ATP8B5P, MIR100HG,
CIMIP6, TUBA8, EFCAB13, ARIH1, GOLGA3, GGACT, ADARB1, PCDHB15, LZTS3, GPX1, EPN1, LMF2, RNF166, NSL1, PASK, MON2, PCP4L1, EFS, MTRFR, SPTSSA, HADHB, OTOP1, LPAR4, PSMB7, ABCC13,
MICOS13, ANXA11, COL25A1, MSL3, ST6GALNAC3, PUS3, ZFAND4, EPC1, TTI2, PHKA2, GINS3, DPP8, DNAAF9, ZNF24, TRAPPC2B, TRMT1L, PEAK3, DCLK2, ALX1, TMEM255B, RWDD4, LOC642852, EMILIN3, RAB27B, SPTB,
GDAP2, ZNF527, CD2BP2, DDX11L2, ATG9A, TNFRSF18, PNRC2, PRPF31, TEX56P, SUPT4H1, MCM8, ZNF660, MRPL9, TIRAP, PSMD13, PF4, YES1, IL6, TACR3, METTL23, TFIP11, PDLIM3, ITGA2, CLYBL, HCCS,
ICE1, SLC35D3, C22orf23, TOR3A, BLTP3A, NOL3, DENND4A, POLR3H, LIPA, CCDC14, RSPH10B2, ZFP2, PDE4C, RTCA, TASP1, CDK11A, IFIT3, CCDC3, MRPS24, SERPINA12, DDX19B, STAM2, NPTXR, DPP9, DEF6,
ILDR2, GEMIN2, ATP2B2, GEN1, NDUFS3, BANF2, ACYP2, CYTH1, CWF19L2, COQ8A, ERN1, MAP3K4, APLF, BTBD6, CCDC71, RFXANK, RHBDL2, CCDC81, TMCO4, DYDC2, MRPL39, VAMP7, ELOVL2, ZFPL1, LRRC42,
PSMC3, U2AF1L4, NKX3-2, SSH3, TSHR, HSPBAP1, PRR12, NCOR1, IDH3G, ECI2, TRPC3, PSME3IP1, PARP15, RIPOR2, DPM1, KIF9, NDUFS8, TCAIM, PCDHB1, AKIP1, LRRC57, FAT4, NAT9, ZNF485, TMEM128,
PHTF1, ANAPC10, NUBPL, PSMD8, AGBL2, YTHDC2, TTC27, SNRNP25, FRYL, PSMA3-AS1, NENF, CITED1, PPARG, ACTR6, LOC285626, FMO4, EXOSC2, CLVS1, TRNT1, BTD, ADRA1B, MUL1, ZNF410, XKRX, PDE4DIP,
EHD3, STRN3, DSTYK, FN1, BTBD3, SORBS2, KCTD12, TAOK1, PCDHGB4, DENND3, GREB1L, LOC113230, TNK1, ELAPOR1, LACTB2, SQOR, SETD3, KLHDC3, HAP1, SMAGP, CUL2, DYNC2I2, CDH18, MIR203B, SUN2,
TTC7B, MICALL2, KCNH1, FOXA3, RHOQ, TDRD10, NAA40, ZNF112, VMA22, IK, HTR6, ANKHD1-EIF4EBP3, ZFY, POP7, ARF1, ACP2, OTUD4, CAGE1, LOC642846, GPR75-ASB3, MIR3154, ENTR1, SYNJ2, FICD, GOLGA8B,
AKT2, G0S2, APBA3, HAUS4, RNF223, HTT-AS, DENND2B, HDAC9, XPC, NUP214, ABITRAM, LOC339874, SGF29, SUCLG1, ANAPC11, KCTD17, CR1, CDHR3, TMEM11, ACAT2, MTMR7, FBXL16, RHOJ, BCL2, MTERF1,
TMEM17, TOMM40, CRISPLD2, EBP, SFXN3, REEP5, E2F6, MKNK1, PAMR1, LPAR1, XKR8, THOC1, PHB1, ZNF691, MIR3153, LOC339975, FIBCD1, NUP93, DNAJA4, LINC00482, SMIM7, BMP3, RGS5, POTEF, P3H1,
LINC02872, CWC27, NIPBL, EXD3, LINC00472, CDPF1, LYPLAL1, NPB, RASA1, GPKOW, TPH2, LMNA, COLGALT1, OSCP1, SFXN4, B9D2, RYR3, DPH7, PRSS35, HGSNAT, TUBB3, COQ10B, MMP9, CCT2, SLITRK2,
STX18, CASZ1, AP3M1, HS6ST3, SNORA13, LINC00526, TM7SF2, DNLZ, MESP2, ARFIP1, ELN, LOC339807, NPTX1, QKI, CTR9, MEIOC, RERG, SESN3, ANKRD44, IL10RB, ULBP3, RPGRIP1L, RAB36, ADAP2, TNFSF10,
XAB2, SCRN3, SLC38A12, SGPP2, TSPAN14, ZNF620, CDH2, RPL12, ZNF649, GREM2, STXBP6, SSBP1, CIRSR, DNHD1, MRPL45P2, ZWINT, ADAM19, RPH3AL, COMMD10, H1-10-AS1, GPATCH4, SESN1, MAGI3, FAM20B, TMEM130,
ANO4, TMEM54, SWSAP1, GPX3, FAM184B, TIGD3, PPHLN1, WDR33, ASB16-AS1, SLC38A9, ACOT4, LACC1, RIDA, ALOX12, DDX55, LOC440896, SULT1C2, ZNHIT1, PRKACB, HCFC2, LCMT1, HERC5, NAP1L6P, DSCAM, CYCS,
IMP4, RPRML, LINS1, MARCHF1, SLC38A6, CD274, LGR6, ALOX5, SLC25A40, SIRAL1, SPATS1, SPRYD3, PAG1, ARMC8, VIL1, ABLIM2, KIF15, SUPT6H, PDAP1, RXRA, KAT2A, EFEMP2, ZNF680, RSPH9, ZNF234,
ALDH1A1, SLC5A6, EIF3K, RETSAT, INO80, KLHL18, ZSCAN20, CREBRF, ZNF845, ZHX2, ZMYM4, TMEM164, ZNF483, ZDHHC13, RPS6KA5, BSN-DT, ENTPD7, MBD5, SUSD1, RBBP8NL, IKZF2, HEXA-AS1, CCDC6, NPNT, HOXA13,
DAPK2, XRCC4, FARSB, KCNA5, SKIC3, LRRCC1, DNAJB1, GTF2IRD2, ANXA2P2, CANT1, SMC1B, NOL6, B2M, ZNG1A, ALDH6A1, COLEC12, RAB6C, MIR212, P2RX2, C1orf122, ERCC6L2, EEF1AKMT3, GPR158, CMKLR2, LMNTD1,
MAP2K2, IFIH1, IFT70B, PARVG, RAB2B, TRMT6, SMG7-AS1, P4HTM, LOC100288974, FAM86C2P, PLPPR3, SF3B6, CACNA1E, SNX7, FAM32A, ECH1, NFKBIB, RUNX2, RFESD, DUSP23, LOC407835, GJD2, WDR35, HECTD2, ENTPD8,
PAQR8, MIR320B2, ECI1, ZNF511, WHAMMP3, BABAM2, HNRNPA1, BBS5, LOC100499489, P4HA3, CFAP61, FAM86B1, SGSH, LOC100192426, RCN3, CER1, NSDHL, MICOS10-NBL1, PPP1R3C, IDH3B, UQCRC2, TMEM171, PTPN13, PIGG, PCDHA6,
GPR161, MVB12A, GTSE1, APBB1IP, ANKRD36B, SLC1A2, POLR3C, NOD1, ZNF8, PSMD5, EFCAB6, CNPPD1, HEY2, TMED8, OTOP3, UBAC2, FBN2, FGF1, SCGB1B2P, WASF1, POM121L2, PCBP1-AS1, MIR4429, DRAM1, SKA1,
LGR5, EXOSC8, NXF1, RSPH3, LDOC1, VPS53, SMARCE1, PPIL6, MIR3064, ANKRD39, RFK, ADH5, RBKS, PHAX, L3HYPDH, FLJ30679, NDUFA12, LINC00473, ZMYM1, GALNTL6, ZWILCH, LOC100505658, CCDC43, ERMP1, SSU72,
PCDHB4, PLOD3, RASL11A, DAPK3, LOC286189, ZFP14, RTL10, SCG3, DENND2C, GLRA1, ADAMTSL3, BMP8A, CCDC175, DPP7, BRF2, AKT1S1, LOC643339, ZNF429, PPIE, TACC3, ZFP28, ATP6V1G2, EFCAB10, GABRG2, ZSWIM1,
GREM1, DARS2, PTOV1, TSHZ2, SNORD74, DBF4B, SGPP1, ZFP62, ATP6V0A4, D2HGDH, H2AC17, SKP2, ARHGEF28, QPCT, LGALSL, TMOD2, SLC25A12, CAPN15, CEP152, DNAJC24, KIF3B, CCDC107, AP4M1, NUSAP1, CCNQ,
PSME1, TEAD2, ZNF28, PBX2, GRM6, KDM7A, VCF1, CCT6A, NUP85, NEFL, SCN5A, ZNF81, CPSF7, YJU2B, DIP2A, SCNM1, GATC, FETUB, GPC2, SHC2, UBN2, TCF24, FKBP9, XRCC5, SF3B5,
PRSS22, RAP1GAP, MRPL13, LOC391322, ZNF354A, ZNF319, AKAP7, ALKBH8, ADCY3, SLC25A17, TXLNB, ARHGAP6, SPSB3, ZNF181, PCBP1, ARAP3, ZNF30, NAALAD2, ATF6, SPAG5, RPS6KA2, PNMA8A, MST1R, ZMYND19, LOC100130451,
KIRREL2, LOC339529, MBLAC1, IGHMBP2, UGGT1, C3orf70, LAMC2, ZNF774, COXFA4L3, PHYHIPL, SLC9B1, SYTL2, LOC100129620, FAU, LIPT2, CCDC13, SMOC1, FBF1, CC2D2A, TPR, ZNF470, MRPL41, LRCH2, GTF2E2, CHMP4C,
ZNF585B, PXT1, EMX1, DCAF11, ENSA, FSTL3, POLR2D, GFOD2, LOC645434, FAM86DP, ENDOG, DYNC1LI1, GOLGA7B, TOX4, STT3A, CAV1, SARM1, MTFR2, FBXL18, KDM4D, KAT8, THAP7-AS1, ARFGAP3, RASA4, MGAT4A,
S1PR2, CYP2R1, CEP112, UGGT2, RELL1, LAD1, APCDD1, CREBBP, VWA3B, ATP5PD, FANCA, COG3, MED22, PALS1, SDSL, C2CD4C, FER, POLR3E, CMTM5, SRM, ZNF529, DPP6, SCML2, SLC22A5, RNF115,
CATIP, RASEF, HOXD1, NPEPL1, PKHD1L1, OSGEP, GLE1, GSTO2, CRTC1, ZCCHC17, ZNF45, ETFDH, APOC1, CLN3, ERCC2, VPS37A, CORO1A, GPRIN1, RAB3C, AVPI1, RAB33A, LRRK1, UBXN10, BTF3L4, DHFR,
MECOM, PCSK1, SPMIP5, ACVR2A, BRCC3, CTSZ, BRCA2, ELOVL4, POLR3F, SOX10, BBIP1, ZMYND12, PJA1, LRRC4, TET2, KCNAB2, TP53INP2, COBL, EFCAB7, SLC10A7, CCDC169, SNRK, TRUB2, RHCG, MIR3663,
THUMPD2, WDR18, PPIEL, IRAG1-AS1, CD276, GPAM, TWSG1, LY75, CFAP418, ELP2, MAP1S, CDKL2, PHOSPHO1, ADCYAP1R1, ITPRIP, OIP5, MAPK12, PLGRKT, PRKN, KRT19, LEO1, RHBG, PTENP1, SLC22A16, AIDA,
FGR, TMEM263, DNAH14, CACNA2D2, ILK, PDE6D, EYA2, MIR451A, CCT6B, MPPED1, SPIDR, URB2, COPZ1, RER1, CDAN1, KMT2A, ADRA1D, AFG2A, NDUFS1, TBC1D25, ANAPC4, PF4V1, ZNF600, THBS3, DNAJC14,
MAPK4, BLOC1S5, ZNF615, MCRIP1, ENPEP, ZMYM5, PCDHAC1, HNF1A-AS1, ZNF778, IFT52, SPATA31E1, BRME1, LACTB, PREB, MANBAL, OLFML3, TIMM9, RNF20, RPAP1, NRXN3, ANKRD53, TAC3, PAXBP1-AS1, PLEKHH2, RUSF1,
COA5, MAN2C1, KEL, HYI, ZNF862, IRAK2, ZYX, CPED1, YIPF5, RARRES1, RGS7BP, LINC00685, VPS33A, DIPK1A, PIGP, MIR615, VEGFC, COX18, LOC100335030, BROX, RNF34, IRF8, MIER1, CASP3, STK32C,
WIPF1, ZNF816-ZNF321P, ACHE, PKP3, SPATC1L, CLIP3, SDHAF4, ZNF343, LRRC26, TNFRSF1B, ZNG1E, NSUN2, PRTG, BORCS7, PARD3B, FBXL19-AS1, CSHL1, TTLL4, GTF2B, LOC645166, RNF32, LOC100268168, PIGY, ZC3H13, MYH2,
COQ6, MIR3655, SELENOP, ADRB1, ZFYVE21, NT5C3A, USP4, PRPF38A, MIR718, PDGFD, ZNF780A, CBY1, ZNF559-ZNF177, ABCB6, GTF2H1, KIAA1328, FHIT, PRELID1, TMEM67, NFATC1, DEXI, NCMAP, PRUNE2, TRPM8, DUS3L,
CBX2, TVP23C, LETM2, ZNF337, MRTFA, COX10, CDKL3, WSCD1, TMEM80, RWDD2A, ZFP30, REPS2, NGDN, CENPP, KCNE3, SLC6A9, IDH2, LOC440461, SLC2A8, NID1, KCNA4, L1CAM, TRHDE, STEAP1B, GNA14,
ZDHHC12, DRC1, ARHGEF37, B3GALNT1, NBR2, THNSL1, VTI1A, DDX41, C11orf71, APOC1P1, SYNE4, CCNA1, AFMID, CBLL1, NFATC3, MACROD2, VSTM2L, PLEKHD1, N4BP2, ITM2A, LRRIQ3, PRR29, TMEM214, GRB14, SELL,
GLB1L2, CTXN3, ZNF490, PRC1, MED23, SNX8, SYT4, TACR1, C2orf76, ZNF546, IFRD1, DCPS, CDC25A, FHIP1B, TAS2R7, EXT2, TGFBI, FOXL2, TYMSOS, RIOK1, WIPF2, AK5, MED10, PYROXD2, BRD4,
BCAM, PIP5K1A, TFPT, ZNF557, FPGS, HOXD9, STRA13, HLCS, AFAP1, SH3BP5L, CORO1C, STARD5, MED29, CFAP100, BRK1, CPD, ZNF408, ZNF664-RFLNA, CSAD, AACS, ZNF451, TRIM61, CNST, CFAP300, ASTL,
ZNF689, PDK3, NEXMIF, GLRA3, BMS1P4, NIPA2, TTI1, FMNL1, C19orf47, ARHGAP1, SLC25A28, TPCN1, RSU1, CFAP210, PIK3R5, DAB2, TUBGCP4, GOT1L1, H2BC21, GATB, STIM1, KCNH3, HSD11B2, PEG10, KRIT1,
ELF1, ADRA2B, PAH, C2orf15, TM2D1, RHEBL1, MRPS18C, EFNB3, HORMAD2, ZNF417, PEX13, THAP3, CARTPT, NOVA2, PIK3R2, OSBPL8, GALNT6, MIR4767, WFDC1, JPH3, ZNF70, NT5DC2, DUS4L, DNAJC18, PLOD1,
RBM8A, DNAJC13, SOX8, RNF112, HPSE, APPL2, SEMA5A, ARL2, LOC389033, ST6GALNAC2, RPF2, EEFSEC, HPN, FSIP2, ST8SIA1, NMI, PSMC5, SLC7A6, GATD3, ROBO2, PCYOX1L, TCEANC2, GFI1B, CTNNAL1, NUP58,
S1PR3, DNAJB2, PRPF8, PTCD3, ZDHHC7, LHX5, LOC554206, CCDC144CP, CFAP65, CHCHD5, ADH1B, IRGQ, NCLN, ZNF48, RAD51AP1, APEX1, MIR4311, WDR27, TAF3, TBC1D8B, PFKP, DECR1, TBC1D1, MIR4665, NAB2,
TANC1, ZNF442, NPL, PRCC, ZSCAN30, RASGRF2, FYB2, GRP, MRPS9, RBMX2, LOC100270804, CNOT9, ARMC10, SLC15A2, TTC39A, TARS2, NPHP3-AS1, CWH43, HOMEZ, AP3M2, POMZP3, VWA2, GPN3, LOC257396, WNK3,
BZW1, GRTP1, DUSP12, PRKAR2A, MCEE, SPICE1, ANKS1A, GRAMD1B, RPS6KC1, METTL2B, SUMF1, FAM86HP, CEP350, TMX2, NAP1L5, HSPA12A, FBP1, SLC8B1, GPRASP1, ZNF18, MIMS1, MXRA8, GPR83, FAHD2A, UPF3B,
ACE, ATE1, CCDC181, CDK14, ZNF432, KPTN, ATP5F1A, ZNF622, NANP, NDUFS4, KIF1A, MORN1, TACO1, PCYOX1, HDHD2, DOCK10, KCTD13, INKA1, EMC3, ATP6V1F, RAB30, CLUL1, RAPGEF5, MIR135B, GALNT10,
KDF1, SNORA16A, MAF1, TCF25, INTS10, NFYC, LOC389765, WDR37, METTL2A, OSBP2, NDUFA6, IL13RA1, MRPL37, COL19A1, SLC35A4, GNRHR2, TMEM52, INPP5B, HINFP, EXO5, POLE4, STX11, CENPO, ATOSA, TWF2,
SERTM2, FGF23, NIPAL4, CFAP52, ODAD4, ARL14EP, NDP, AP4E1, MYO9A, TADA2A, MIR4708, SUB1, CMTR1, KNL1, NMNAT3, RELN, CHST15, RBM23, SLC9C1, VPS50, CELF4, CYP46A1, LAMA2, NDUFAF4, ELP3,
MFNG, AHSA1, FN3K, AKAP8, ELP1, STOX1, PLEKHA4, LRRC3, TMEM205, MYLK, BOD1L1, RPS6KB1, ARID1B, GSR, KCNMB2, FOXRED1, LAMB2, GFRA2, PDCD2, PIGK, SOS2, CLXN, ISG20L2, KCNV1, CLDN23,
POLD3, FNDC4, RETREG3, SNORD139, TUBB4A, SLC27A4, ADCK5, CCL2, KRTCAP3, MIR124-1, ACOT12, BCCIP, MIR1539, AK7, SLC25A39, JKAMP, COLEC11, UPP1, MYPOP, SLC24A2, C1QTNF12, HOXB13, CGRRF1, ANGPTL4, TMEM179,
CDK19, EIF2AK2, EDN3, SIL1, NUDCD2, ZBTB5, GLTPD2, TMEM131, SORBS3, PHF10, MCFD2, SRR, KCTD19, SNORD4A, SVIL, VTRNA1-1, RAB1B, CCZ1, IPPK, RTN4RL2, FCHSD1, KNOP1, RAB22A, MRPS10, CCKBR,
FBXO38, YWHAH-AS1, FAM234A, AADACL3, POM121C, ZBTB6, SLC25A42, HSD17B14, KATNAL2, GNAQ, POP1, LOC100507053, LIMK2, ZNF782, CHCHD6, RIOX2, DIAPH3, MED6, SCAMP1, TFB2M, IRAK4, NCAM2, SKOR1, ADGRD2, ITGB3BP,
CROT, PCNA-AS1, SEPTIN12, SPNS1, ZSCAN16, SSH2, DCTD, CDC14B, SLC60A1, TSG101, ZDHHC4, LRGUK, NUDT2, GRIPAP1, GNPTG, ARHGEF3, ARPC1A, TBC1D19, XKR7, CEP19, TCERG1L, NME7, NDUFA11, WARS2, CDC37L1,
DEPDC1B, IRS4, BCAS4, BPHL, ARL15, CCDC121, PROM1, CATSPER4, POU4F3, SAMD4B, CMTM2, SSTR3, IHH, SRRM1, SPTY2D1, HNRNPA1P10, LSM3, NRCAM, ZRSR2, MIR1470, PPFIA2, SNX31, YIPF4, NAB1, KAT7,
CCND2, ARSK, SLC17A8, EFCAB12, VPS13B, DTD2, IGFBP6, CDC16, NDE1, VPS26A, MRPL57, ARL11, MBD2, MPC1, ADAMTS14, ZNF815P, SMIM11, PMM2, YJU2, SUV39H2, CENPN, COPS4, SLC30A1, LOC100507156, SERTAD3
